PPP2R3A (Homo sapiens): relations recorded in curated interaction databases

PPP2R3A interacts with ACBD5 (BioGRID) [PMID 34079125]; AJUBA (BioGRID) [PMID 33961781]; AKAP9 (HPRD) [PMID 10358086]; ARF1 (BioGRID) [PMID 35844135]; ARF5 (BioGRID) [PMID 35844135]; ATG16L1 (BioGRID) [PMID 37689310]; ATR (BioGRID) [PMID 10608806]; ATXN7L2 (IntAct/BioGRID/HPRD) [PMID 16713569]; BICD1 (BioGRID) [PMID 28718761]; BICD2 (BioGRID) [PMID 28718761]; CDC6 (BIND/BioGRID/HPRD) [PMID 10629059, 18397887]; CDK17 (IntAct/BioGRID) [PMID 26186194, 28514442]; CEP170 (IntAct/BioGRID) [PMID 28514442, 33961781]; EGFR (BioGRID) [PMID 19825976]; ESR1 (BioGRID) [PMID 26389696]; GTSE1 (IntAct/BioGRID) [PMID 28514442, 33961781]; HMGB1 (HPRD) [PMID 11748221]; HNRNPL (BioGRID) [PMID 28611215]; HOOK1 (BioGRID) [PMID 28718761]; HOOK2 (IntAct) [PMID 34882091]; LIMD1 (IntAct/BioGRID) [PMID 28514442, 33961781]; LIN28A (IntAct) [PMID 34816099]; LPP (IntAct/BioGRID) [PMID 28514442, 33961781]; NANOG (BioGRID) [PMID 26687479]; NHERF2 (BioGRID) [PMID 33961781].
PPP2R3A interacts with NIN (BioGRID) [PMID 28718761]; NKD1 (IntAct/DIP) [PMID 2849764, 15687260, 16567647]; PCGF1 (BioGRID) [PMID 26687479]; PEX14 (BioGRID) [PMID 34079125]; POU5F1 (BioGRID) [PMID 26687479]; PPP2CA (IntAct/DIP/BioGRID) [PMID 8392071, 10629059, 16567647, 17055435, 17529992, 28514442 and 2 more]; PPP2R1A (IntAct/DIP/BioGRID) [PMID 16567647, 17055435, 17529992, 19293187, 26496610, 28330616 and 2 more]; PPP2R1B (IntAct/BioGRID) [PMID 8392071, 28514442, 33961781]; PPP5C (IntAct/HPRD) [PMID 11504734]; PTPA (BioGRID) [PMID 18397887]; RBL1 (BioGRID/HPRD) [PMID 9927208]; SFRP4 (IntAct/BioGRID) [PMID 26186194, 28514442, 33961781]; SLX4 (IntAct) [PMID 19596235]; TPTE2 (IntAct/BioGRID) [PMID 27880917]; TRIM67 (BioGRID) [PMID 36215168]; TRIP6 (BioGRID) [PMID 33961781]; TROAP (IntAct/BioGRID) [PMID 28514442, 33961781]; VCL (BioGRID) [PMID 34079125]; WTIP (IntAct/BioGRID) [PMID 28514442, 33961781]; ZFC3H1 (IntAct/BioGRID) [PMID 28514442, 33961781]; ZNF414 (BioGRID) [PMID 33961781]; ZNF580 (IntAct/BioGRID) [PMID 28514442, 33961781]; ZNF785 (IntAct/BioGRID) [PMID 28514442, 33961781].
PPP2R3A is in a complex with PPP2CA (CORUM) [PMID 12506124]; PPP2R1A (CORUM) [PMID 12506124].